Kinase: EIF2AK4 (eukaryotic translation initiation factor 2 alpha kinase 4)
Species: Homo sapiens
Database: KEA3, STRING.bind library
Content: physical partners from STRING

Interacting proteins (24):
EIF2AK2 BOLA2 PRPF6 SART1 DAW1 EFTUD2 RPTOR HARS2 SMAD4 PRPF4 EIF2S1 HARS1 PRKDC PRPF31 PSMD6 EIF2AK3 BOLA2B WDR36 MLST8 SMG1 MTOR A1BG-AS1 RBM25 GCN1
